# mitral valve development

Organism: Canis lupus familiaris
Source: Gene Ontology annotations
Aspect: biological process
Evidence codes: IEA electronic annotation

The progression of the mitral valve over time, from its formation to the mature structure.

Genes annotated directly (1):
- GJA5 (gap junction protein alpha 5): involved in, IEA

Further genes annotated to more specific terms (10):
ACVR1, ADAMTS19, BMPR1A, BMPR2, MRPL17, NOTCH1, SMAD6, SOX4, TWIST1, ZFPM1

Identifier: GO:0003174
Parent terms: is a atrioventricular valve development
Child terms with annotated genes: mitral valve morphogenesis (10)
